Gene class: Mitotic spindle (subcellular location)
Species: Homo sapiens
Database: Human Protein Atlas

Genes (161):
CUEDC1, TACC3, DNAH2, TUBB4B, TUBB8B, KATNAL1, IFT22, SACK1D, KMT5B, SPESP1, WNT5A, S100B, CCDC7, SPAG5, CAMSAP1, CKAP5, MATK, PHLPP2, TTLL9, ANAPC7, PINLYP, CRYBB3, CDK18, ZNF654, FER1L6,
GYG2, DCTN1, SLC34A1, DPYSL2, TUBB2B, BRWD1, B3GNT7, DNALI1, ADAMTS18, DPCD, PYCR3, ARL15, IFT43, CLTC, PARP4, IDO1, DHRSX, LRRC34, ADAMTS20, LAMP5, HEPACAM2, PRICKLE4, GIGYF1, VCP, IFT20,
KIF5A, FSIP2, RPLP2, CLTA, TUBB6, CNGA1, NAA15, SH3GL2, SUGCT, WASHC5, PCDHA8, EPB41, TNFRSF17, ZNF263, NEK8, CKAP2L, TMEM9, BIRC6, NXPH3, MARCKSL1, ADRB2, NEK3, HYDIN, CDC7, CDC6,
DLGAP5, KLHL22, SKIC2, IFT88, CDC25B, KIF11, TUBB1, PCDHA2, CEP76, DZIP1L, NUDCD2, RNF167, TRIM46, SP6, HIGD1B, UNC119B, DYNLT2B, MIB1, KIF23, CZIB, AURKA, TTC28, ARHGAP6, FGFR1, SHCBP1,
PTPN7, CXCR2, HAUS3, KATNBL1, CEP120, TUBB4A, CD180, FKBPL, MGAT5B, NECAB1, KIF2A, INTS15, KNSTRN, ANO3, TUBB, TULP3, PPP1R3E, OTUD7B, ZNF835, KIF21B, PRR23A, RASSF4, ALKBH8, KIF20A, GPX2,
CFAP99, TFDP2, NYAP2, KIF2B, KLHL4, TUBB8, GPRIN2, CHD4, WDR49, TAF1D, PRR23C, HNF4G, ANKRD65, PDE11A, NECTIN2, SKA3, CBL, MYF6, KLHL6, RMDN2, PHGDH, CENPE, ABITRAM, TPX2, NID1,
ENSG00000198211, CKAP2, ESRRA, NUAK1, DCDC2, IQCB1, TUBB3, TRAT1, TUBB2A, PRR23B, NALCN
